Organism: Saccharomyces cerevisiae S288C
Source: Saccharomyces Genome Database phenotype annotations (part 2 of 3)

Genes whose perturbation gives this phenotype, continued:
- WHI4: overexpression, systematic mutation set, UV (80J/m2), exacerbates toxicity PMID:27693355
- NMD5 (Nmd5p): overexpression, systematic mutation set, UV (80J/m2), exacerbates toxicity PMID:27693355
- BIL2: overexpression, systematic mutation set, UV (80J/m2), exacerbates toxicity PMID:27693355
- FKH2: overexpression, systematic mutation set, UV (80J/m2), exacerbates toxicity PMID:27693355
- FHL1: overexpression, systematic mutation set, UV (80J/m2), exacerbates toxicity PMID:27693355
- MIP6: overexpression, systematic mutation set, UV (80J/m2), exacerbates toxicity PMID:27693355
- MOT3: overexpression, systematic mutation set, UV (80J/m2), exacerbates toxicity PMID:27693355
- NDT80: overexpression, systematic mutation set, UV (80J/m2), exacerbates toxicity PMID:27693355
- CLB3 (B-type cyclin CLB3): overexpression, systematic mutation set, UV (80J/m2), exacerbates toxicity PMID:27693355
- MEF1: null, homozygous diploid, competitive growth, UV irradiation (288 J/cm2) PMID:16738548
- TOF1: null, classical genetics, 150 J/m2 PMID:16219777
- SGS1: null, homozygous diploid, systematic mutation set, UV irradiation (100 J/m2), moderate growth defect PMID:16729036; null, homozygous diploid, competitive growth, weak sensitivity, one relative fitness ratio below 0.92 PMID:12149442; null, classical genetics, UV (100J/m2) PMID:24440721; 1 more
- REF2: null, homozygous diploid, competitive growth, UV irradiation (288 J/cm2) PMID:16738548
- ULP2: null, classical genetics PMID:10713161; overexpression, systematic mutation set, UV (80J/m2), exacerbates toxicity PMID:27693355
- SLM1: overexpression, systematic mutation set, UV (80J/m2), exacerbates toxicity PMID:27693355
- NDD1: overexpression, systematic mutation set, UV (80J/m2), exacerbates toxicity PMID:27693355
- HAA1: overexpression, systematic mutation set, UV (80J/m2), exacerbates toxicity PMID:27693355; overexpression, classical genetics, UV (60J/m2), increased sensitivity to genotoxic stress induced by UV light stress in a strain induced to form her PMID:42263676
- ISM1: null, homozygous diploid, competitive growth, weak sensitivity, one relative fitness ratio below 0.92 PMID:12149442
- YJR018W: null, homozygous diploid, competitive growth, UV irradiation (288 J/cm2) PMID:16738548
- EXO1: overexpression, systematic mutation set, UV (80J/m2), exacerbates toxicity PMID:27693355
- SHE4: null, homozygous diploid, competitive growth, weak sensitivity, one relative fitness ratio below 0.92 PMID:12149442
- SPT21: overexpression, systematic mutation set, UV (80J/m2), exacerbates toxicity PMID:27693355
- RRG1: null, homozygous diploid, competitive growth, moderate sensitivity, two relative fitness ratios below 0.92 PMID:12149442
- KIP3: overexpression, systematic mutation set, UV (80J/m2), exacerbates toxicity PMID:27693355
- CAT8: overexpression, systematic mutation set, UV (80J/m2), exacerbates toxicity PMID:27693355
- PRP19: unspecified, classical genetics, during log phase growth PMID:2671705
- CSM3: null, classical genetics, 150 J/m2 PMID:16219777
- AFT1: null, homozygous diploid, competitive growth, UV irradiation (288 J/cm2) PMID:16738548; overexpression, systematic mutation set, UV (80J/m2), exacerbates toxicity PMID:27693355
- CNM67 (Cnm67p): null, homozygous diploid, systematic mutation set, UV irradiation (100 J/m2), moderate growth defect PMID:16729036
- SAW1: null, homozygous diploid, competitive growth, moderate sensitivity, two relative fitness ratios below 0.92 PMID:12149442
- SUR7: null, homozygous diploid, competitive growth, weak sensitivity, one relative fitness ratio below 0.92 PMID:12149442
- UGO1: null, classical genetics PMID:11274415
- SWI5: overexpression, systematic mutation set, UV (80J/m2), exacerbates toxicity PMID:27693355
- YOR338W: overexpression, systematic mutation set, UV (80J/m2), exacerbates toxicity PMID:27693355
- SAM3: overexpression, systematic mutation set, UV (80J/m2), exacerbates toxicity PMID:27693355
- RSC8: overexpression, systematic mutation set, UV (80J/m2), exacerbates toxicity PMID:27693355
- SKG6: overexpression, systematic mutation set, UV (80J/m2), exacerbates toxicity PMID:27693355
- SIN3: null, homozygous diploid, competitive growth, moderate sensitivity, two relative fitness ratios below 0.92 PMID:12149442
- PSF1: reduction of function, classical genetics PMID:33322195
- PIF1: null, homozygous diploid, competitive growth, UV irradiation (288 J/cm2) PMID:16738548; null, homozygous diploid, competitive growth, weak sensitivity, one relative fitness ratio below 0.92 PMID:12149442
- SLX5: null, homozygous diploid, systematic mutation set, UV irradiation (100 J/m2), moderate growth defect PMID:16729036; null, systematic mutation set, UV irradiation (100 J/m2) PMID:17848550; null, classical genetics, UV irradiation (100 J/m2) PMID:19270524
- VMA8: null, classical genetics PMID:17093137
- RSF1: null, homozygous diploid, competitive growth, moderate sensitivity, two relative fitness ratios below 0.92 PMID:12149442
- RAD7: null, classical genetics PMID:80746; null, classical genetics, slightly sensitive PMID:368573; null, homozygous diploid, competitive growth, sensitive to both UVB and UVC irradiation PMID:11606770; 2 more
- FRE1: overexpression, systematic mutation set, UV (80J/m2), exacerbates toxicity PMID:27693355
- SRS2 (DNA helicase SRS2): null, classical genetics, irradiated in stationary phase PMID:2552405; null, homozygous diploid, irradiated in stationary phase PMID:2552405; null, homozygous diploid, systematic mutation set, UV irradiation (200 J/m2) PMID:12077312; 4 more
- CRP1: null, homozygous diploid, competitive growth, UV irradiation (288 J/cm2) PMID:16738548
- POP2 (CCR4-NOT core DEDD family RNase subunit POP2): null, homozygous diploid, systematic mutation set, UV irradiation (100 J/m2), moderate growth defect PMID:16729036
- GSM1: overexpression, systematic mutation set, UV (80J/m2), exacerbates toxicity PMID:27693355
- MSN1: overexpression, systematic mutation set, UV (80J/m2), exacerbates toxicity PMID:27693355
- PHO4: null, homozygous diploid, competitive growth, high sensitivity, three or more relative fitness ratios below 0.92 PMID:12149442
- YLR257W: null, homozygous diploid, competitive growth, weak sensitivity, one relative fitness ratio below 0.92 PMID:12149442
- CLB2: overexpression, systematic mutation set, UV (80J/m2), exacerbates toxicity PMID:27693355
- YGL081W: null, classical genetics, reduced growth after UV exposure; greater effect at shorter exposure times with a 60% reduction at 1 PMID:40583961
- HAP2: null, homozygous diploid, competitive growth, moderate sensitivity, two relative fitness ratios below 0.92 PMID:12149442
- PSP1: overexpression, systematic mutation set, UV (80J/m2), exacerbates toxicity PMID:27693355
- ADR1: overexpression, systematic mutation set, UV (80J/m2), exacerbates toxicity PMID:27693355
- TFB5: null, classical genetics PMID:15220919; null, classical genetics PMID:16510898
- MRP21: null, homozygous diploid, competitive growth, weak sensitivity, one relative fitness ratio below 0.92 PMID:12149442
- RAD26: null, classical genetics PMID:24359926
- RBS1: overexpression, systematic mutation set, UV (80J/m2), exacerbates toxicity PMID:27693355
- AQR1: overexpression, systematic mutation set, UV (80J/m2), exacerbates toxicity PMID:27693355
- IES3: null, homozygous diploid, competitive growth, weak sensitivity, one relative fitness ratio below 0.92 PMID:12149442
- BBP1 (Bbp1p): overexpression, systematic mutation set, UV (80J/m2), exacerbates toxicity PMID:27693355
- MIG3: overexpression, systematic mutation set, UV (80J/m2), exacerbates toxicity PMID:27693355
- SQS1: overexpression, systematic mutation set, UV (80J/m2), exacerbates toxicity PMID:27693355
- SET4: overexpression, systematic mutation set, UV (80J/m2), exacerbates toxicity PMID:27693355
- RAD53: reduction of function, classical genetics PMID:80746; reduction of function, classical genetics PMID:7926756; reduction of function, classical genetics PMID:4606119; 1 more
- RPH1: overexpression, systematic mutation set, UV (80J/m2), exacerbates toxicity PMID:27693355
- NDJ1: overexpression, systematic mutation set, UV (80J/m2), exacerbates toxicity PMID:27693355
- ASP3-4: overexpression, systematic mutation set, UV (80J/m2), exacerbates toxicity PMID:27693355
- CDC8: null, classical genetics, UV (25J/m2) PMID:45608; reduction of function, classical genetics, UV (25J/m2) PMID:45608
- SMF2: overexpression, systematic mutation set, UV (80J/m2), exacerbates toxicity PMID:27693355
- RFA2: reduction of function, classical genetics, minimal sensitivity to UV PMID:19244309
- BEM3: null, homozygous diploid, competitive growth, moderate sensitivity, two relative fitness ratios below 0.92 PMID:12149442; overexpression, systematic mutation set, UV (80J/m2), exacerbates toxicity PMID:27693355
- YPT7: null, homozygous diploid, competitive growth, weak sensitivity, one relative fitness ratio below 0.92 PMID:12149442
- LSC2: null, homozygous diploid, competitive growth, moderate sensitivity, two relative fitness ratios below 0.92 PMID:12149442
- NTG1: null, homozygous diploid, competitive growth, weak sensitivity, one relative fitness ratio below 0.92 PMID:12149442
- MAL31: overexpression, systematic mutation set, UV (80J/m2), exacerbates toxicity PMID:27693355
- NIP100: null, homozygous diploid, competitive growth, UV irradiation (288 J/cm2) PMID:16738548
- MYO2: overexpression, systematic mutation set, UV (80J/m2), exacerbates toxicity PMID:27693355
- STE5 (Ste5p): overexpression, systematic mutation set, UV (80J/m2), exacerbates toxicity PMID:27693355
- PRM9: null, homozygous diploid, competitive growth, moderate sensitivity, two relative fitness ratios below 0.92 PMID:12149442
- OCA2: overexpression, systematic mutation set, UV (80J/m2), exacerbates toxicity PMID:27693355
- KTD1: null, homozygous diploid, competitive growth, weak sensitivity, one relative fitness ratio below 0.92 PMID:12149442
- SPO7 (Nem1-Spo7 phosphatase regulatory subunit SPO7): null, homozygous diploid, competitive growth, weak sensitivity, one relative fitness ratio below 0.92 PMID:12149442
- TIF4631: overexpression, systematic mutation set, UV (80J/m2), exacerbates toxicity PMID:27693355
- MTF1: null, homozygous diploid, competitive growth, weak sensitivity, one relative fitness ratio below 0.92 PMID:12149442
- DFP2: null, homozygous diploid, competitive growth, weak sensitivity, one relative fitness ratio below 0.92 PMID:12149442
- REV3: reduction of function, classical genetics PMID:80746; unspecified, classical genetics PMID:7009316; null, homozygous diploid, competitive growth, high sensitivity, three or more relative fitness ratios below 0.92 PMID:12149442; 3 more
- SWD3: null, homozygous diploid, competitive growth, moderate sensitivity, two relative fitness ratios below 0.92 PMID:12149442
- RPB9: null, homozygous diploid, systematic mutation set, UV irradiation (100 J/m2), moderate growth defect PMID:16729036
- SET2: null, classical genetics, UV (75J/m2) PMID:35263330
- RFC4: conditional, classical genetics, permissive temperature (30°C), 100 J/m2 PMID:11549622
- NPL6: null, homozygous diploid, systematic mutation set, UV irradiation (200 J/m2) PMID:12077312
- BAS1: overexpression, systematic mutation set, UV (80J/m2), exacerbates toxicity PMID:27693355
- GPN2: conditional, classical genetics, UV irradiation (25 J/m2) | semi-permissive temperature (34°C PMID:23267056
- RAD4: reduction of function, classical genetics PMID:339064; reduction of function, classical genetics PMID:80746; null, classical genetics, sensitive PMID:368573; 2 more
- TRM12: null, homozygous diploid, competitive growth, moderate sensitivity, two relative fitness ratios below 0.92 PMID:12149442
- STP3: overexpression, systematic mutation set, UV (80J/m2), exacerbates toxicity PMID:27693355
- SPO20: null, homozygous diploid, competitive growth, moderate sensitivity, two relative fitness ratios below 0.92 PMID:12149442
- ANY1 (Any1p): null, homozygous diploid, competitive growth, weak sensitivity, one relative fitness ratio below 0.92 PMID:12149442; overexpression, systematic mutation set, UV (80J/m2), exacerbates toxicity PMID:27693355
- YHM2: null, homozygous diploid, competitive growth, UV irradiation (288 J/cm2) PMID:16738548
- FKH1: overexpression, systematic mutation set, UV (80J/m2), exacerbates toxicity PMID:27693355
- CLN2: overexpression, systematic mutation set, UV (80J/m2), exacerbates toxicity PMID:27693355
- TFB6: null, classical genetics, slightly more sensitive than wt PMID:22411836
- THR1: null, homozygous diploid, systematic mutation set, UV irradiation (200 J/m2) PMID:12077312; null, homozygous diploid, competitive growth, sensitive to both UVB and UVC irradiation PMID:11606770; null, classical genetics, UV irradiation (100 J/m2) PMID:20305002
- SDH7: overexpression, systematic mutation set, UV (80J/m2), exacerbates toxicity PMID:27693355
- RAD5: reduction of function, classical genetics PMID:80746; null, classical genetics, slightly sensitive PMID:368573; unspecified, classical genetics PMID:4606119; 7 more
- YIL032C: null, homozygous diploid, competitive growth, UV irradiation (288 J/cm2) PMID:16738548
- GSH1: overexpression, systematic mutation set, UV (80J/m2), exacerbates toxicity PMID:27693355
- BUD2 (GTPase-activating protein BUD2): overexpression, systematic mutation set, UV (80J/m2), exacerbates toxicity PMID:27693355
- ERG5: null, homozygous diploid, competitive growth, weak sensitivity, one relative fitness ratio below 0.92 PMID:12149442
- TCP1: overexpression, systematic mutation set, UV (80J/m2), exacerbates toxicity PMID:27693355
- HTB1: reduction of function, classical genetics PMID:16648479
- SEM1: null, classical genetics PMID:24359926
- TOD6: overexpression, systematic mutation set, UV (80J/m2), exacerbates toxicity PMID:27693355
- UBP12: overexpression, systematic mutation set, UV (80J/m2), exacerbates toxicity PMID:27693355
- SCH9: null, classical genetics, UV irradiation (10 mJ/cm2) PMID:18759743
- MME1: overexpression, systematic mutation set, UV (80J/m2), exacerbates toxicity PMID:27693355
- GPI10: overexpression, systematic mutation set, UV (80J/m2), exacerbates toxicity PMID:27693355
- RAD30: null, homozygous diploid, competitive growth, high sensitivity, three or more relative fitness ratios below 0.92 PMID:12149442; null, classical genetics PMID:17709386; null, classical genetics PMID:17785441; 6 more
- UMP1 (Ump1p): null, classical genetics, UV (90J/m2) PMID:10975253
- HSF1: overexpression, systematic mutation set, UV (80J/m2), exacerbates toxicity PMID:27693355
- THR4: null, classical genetics, UV irradiation (100 J/m2) PMID:20305002
- MMS21: reduction of function, classical genetics PMID:195865; conditional, classical genetics, permissive temperature (30°C) PMID:17923688; reduction of function, classical genetics PMID:18437386; 1 more
- PPZ1: overexpression, systematic mutation set, UV (80J/m2), exacerbates toxicity PMID:27693355
- SEG1: overexpression, systematic mutation set, UV (80J/m2), exacerbates toxicity PMID:27693355
- MOT2: null, homozygous diploid, competitive growth, weak sensitivity, one relative fitness ratio below 0.92 PMID:12149442
- SEN1: reduction of function, classical genetics, deficiency in TCR and non-NER pathways PMID:27179024
- ESS1: conditional, classical genetics, UV (60J) | permissive temperature (30°C), UV sensitive relative to wt; similar results with ess1-A144T PMID:16410768
- KIP2: overexpression, systematic mutation set, UV (80J/m2), exacerbates toxicity PMID:27693355
- NSG2 (Nsg2p): reduction of function, systematic mutation set PMID:34663920
- SKG3: overexpression, systematic mutation set, UV (80J/m2), exacerbates toxicity PMID:27693355
- VIK1: overexpression, systematic mutation set, UV (80J/m2), exacerbates toxicity PMID:27693355
- RAD6: conditional, classical genetics, permissive temperture (30°C), UV sensitive PMID:10803884; reduction of function, classical genetics, mild UV sensitivity PMID:10803884; reduction of function, classical genetics PMID:80746; 19 more
- FAR8: null, homozygous diploid, competitive growth, weak sensitivity, one relative fitness ratio below 0.92 PMID:12149442
- SUT2: overexpression, systematic mutation set, UV (80J/m2), exacerbates toxicity PMID:27693355
- FUN30: null, homozygous diploid, competitive growth, weak sensitivity, one relative fitness ratio below 0.92 PMID:12149442
- VID30: null, homozygous diploid, competitive growth, weak sensitivity, one relative fitness ratio below 0.92 PMID:12149442
- UBP9: overexpression, systematic mutation set, UV (80J/m2), exacerbates toxicity PMID:27693355
- PLB1: null, homozygous diploid, competitive growth, moderate sensitivity, two relative fitness ratios below 0.92 PMID:12149442
- RVS167: null, homozygous diploid, competitive growth, weak sensitivity, one relative fitness ratio below 0.92 PMID:12149442
- PCA1: overexpression, systematic mutation set, UV (80J/m2), exacerbates toxicity PMID:27693355
- SDT1: null, homozygous diploid, competitive growth, weak sensitivity, one relative fitness ratio below 0.92 PMID:12149442; overexpression, systematic mutation set, UV (80J/m2), exacerbates toxicity PMID:27693355
- DDC1: null, systematic mutation set, UV irradiation (254 nm) PMID:15469827
- KAR1: overexpression, systematic mutation set, UV (80J/m2), exacerbates toxicity PMID:27693355
- RAD54: reduction of function, classical genetics PMID:80746; null, homozygous diploid, systematic mutation set, UV irradiation (200 J/m2) PMID:12077312; null, homozygous diploid, competitive growth, sensitive to both UVB and UVC irradiation PMID:11606770
- VPS75: null, classical genetics, 5 minutes PMID:18036332; null, classical genetics PMID:19172749
- CDH1: overexpression, systematic mutation set, UV (80J/m2), exacerbates toxicity PMID:27693355
- PPR1: overexpression, systematic mutation set, UV (80J/m2), exacerbates toxicity PMID:27693355
- KEL1: null, systematic mutation set, UV irradiation (254 nm) PMID:15469827
- LFT1: null, homozygous diploid, competitive growth, weak sensitivity, one relative fitness ratio below 0.92 PMID:12149442
- MSN5: overexpression, systematic mutation set, UV (80J/m2), exacerbates toxicity PMID:27693355
- ROD1 (Rod1p): overexpression, systematic mutation set, UV (80J/m2), exacerbates toxicity PMID:27693355
- GCR2: null, homozygous diploid, competitive growth, weak sensitivity, one relative fitness ratio below 0.92 PMID:12149442
- MCK1: null, homozygous diploid, competitive growth, moderate sensitivity, two relative fitness ratios below 0.92 PMID:12149442
- LHP1: reduction of function, systematic mutation set PMID:34663920
- TAF14: null, classical genetics PMID:15485911
- PAU7: null, homozygous diploid, competitive growth, weak sensitivity, one relative fitness ratio below 0.92 PMID:12149442
- EMP70: null, homozygous diploid, competitive growth, moderate sensitivity, two relative fitness ratios below 0.92 PMID:12149442
- LSM6 (U4/U6-U5 snRNP complex subunit LSM6): null, homozygous diploid, competitive growth, high sensitivity, three or more relative fitness ratios below 0.92 PMID:12149442
- GFD2: overexpression, systematic mutation set, UV (80J/m2), exacerbates toxicity PMID:27693355
- PBP2: overexpression, systematic mutation set, UV (80J/m2), exacerbates toxicity PMID:27693355
- SSN3: null, homozygous diploid, competitive growth, weak sensitivity, one relative fitness ratio below 0.92 PMID:12149442
- GCN4: overexpression, systematic mutation set, UV (80J/m2), exacerbates toxicity PMID:27693355
- MIY2: null, homozygous diploid, competitive growth, moderate sensitivity, two relative fitness ratios below 0.92 PMID:12149442
- YMR193C-A: null, homozygous diploid, competitive growth, UV irradiation (288 J/cm2) PMID:16738548
- TRS130: overexpression, systematic mutation set, UV (80J/m2), exacerbates toxicity PMID:27693355
- MUS81: null, homozygous diploid, systematic mutation set, UV irradiation (200 J/m2) PMID:12077312; null, homozygous diploid, competitive growth, sensitive to both UVB and UVC irradiation PMID:11606770; null, homozygous diploid, competitive growth, moderate sensitivity, two relative fitness ratios below 0.92 PMID:12149442
- YBR138C: null, homozygous diploid, competitive growth, UV irradiation (288 J/cm2) PMID:16738548
- MET18: reduction of function, classical genetics PMID:195865
- ATG41: null, homozygous diploid, competitive growth, UV irradiation (288 J/cm2) PMID:16738548
- PEX9: null, homozygous diploid, competitive growth, moderate sensitivity, two relative fitness ratios below 0.92 PMID:12149442
- YLR177W: overexpression, systematic mutation set, UV (80J/m2), exacerbates toxicity PMID:27693355
- TFB3: conditional, classical genetics, semi-permissive temperature (33°C) PMID:10681587
- BCK2: overexpression, systematic mutation set, UV (80J/m2), exacerbates toxicity PMID:27693355
- RAD14: reduction of function, classical genetics PMID:80746; null, classical genetics, slightly sensitive PMID:368573; null, homozygous diploid, competitive growth, sensitive to both UVB and UVC irradiation PMID:11606770; 5 more
- MEC1: null, classical genetics, UV (10J/m2) PMID:8065923; null, classical genetics, 150 J/m2 PMID:16219777; reduction of function, classical genetics PMID:18677117; 1 more
- INO1: null, homozygous diploid, competitive growth, UV irradiation (288 J/cm2) PMID:16738548
- UCC1 (Ucc1p): overexpression, systematic mutation set, UV (80J/m2), exacerbates toxicity PMID:27693355
- UBX7: overexpression, systematic mutation set, UV (80J/m2), exacerbates toxicity PMID:27693355
- MRS3: overexpression, systematic mutation set, UV (80J/m2), exacerbates toxicity PMID:27693355
- RSP5: overexpression, systematic mutation set, UV (80J/m2), exacerbates toxicity PMID:27693355
- RAD16: reduction of function, classical genetics PMID:80746; null, classical genetics, slightly sensitive PMID:368573; null, classical genetics PMID:18817898; 3 more
- SSA1: null, homozygous diploid, competitive growth, weak sensitivity, one relative fitness ratio below 0.92 PMID:12149442
- YEN1: overexpression, classical genetics, UV-C (10J/m2), increase in sensitivity to DNA damaging agents including UV-C PMID:28704715
- SRB8 (Srb8p): null, homozygous diploid, competitive growth, UV irradiation (288 J/cm2) PMID:16738548
- OST6: null, homozygous diploid, competitive growth, moderate sensitivity, two relative fitness ratios below 0.92 PMID:12149442
- ECM25: overexpression, systematic mutation set, UV (80J/m2), exacerbates toxicity PMID:27693355
- CCR4: null, homozygous diploid, competitive growth, high sensitivity, three or more relative fitness ratios below 0.92 PMID:12149442
- RTT101: null, homozygous diploid, competitive growth, UV irradiation (288 J/cm2) PMID:16738548; overexpression, systematic mutation set, UV (80J/m2), exacerbates toxicity PMID:27693355
- SWR1: null, classical genetics PMID:23925126
- ELM1: null, homozygous diploid, competitive growth, moderate sensitivity, two relative fitness ratios below 0.92 PMID:12149442
- YML003W: null, homozygous diploid, competitive growth, moderate sensitivity, two relative fitness ratios below 0.92 PMID:12149442
- YML047W-A: null, homozygous diploid, competitive growth, moderate sensitivity, two relative fitness ratios below 0.92 PMID:12149442
- PUF6: null, homozygous diploid, competitive growth, UV irradiation (288 J/cm2) PMID:16738548
- ACS2: overexpression, systematic mutation set, UV (80J/m2), exacerbates toxicity PMID:27693355
- RSC3: overexpression, systematic mutation set, UV (80J/m2), exacerbates toxicity PMID:27693355
- YML057C-A: null, homozygous diploid, competitive growth, weak sensitivity, one relative fitness ratio below 0.92 PMID:12149442
- SWH1: null, homozygous diploid, competitive growth, weak sensitivity, one relative fitness ratio below 0.92 PMID:12149442; overexpression, systematic mutation set, UV (80J/m2), exacerbates toxicity PMID:27693355
- SAP30: null, homozygous diploid, competitive growth, high sensitivity, three or more relative fitness ratios below 0.92 PMID:12149442
- CDC13: overexpression, systematic mutation set, UV (80J/m2), exacerbates toxicity PMID:27693355
- RTT109: null, classical genetics, 5 minutes PMID:18036332
- INO80: null, classical genetics, 254 nm; 100 J/m2 PMID:20674516
- YGR122W (uncharacterized protein): null, homozygous diploid, competitive growth, moderate sensitivity, two relative fitness ratios below 0.92 PMID:12149442
- RPB3: repressible, classical genetics, UV dose of 35J/square meter PMID:23267056
- CUE2: overexpression, systematic mutation set, UV (80J/m2), exacerbates toxicity PMID:27693355
- TSA1: null, homozygous diploid, competitive growth, weak sensitivity, one relative fitness ratio below 0.92 PMID:12149442; null, classical genetics, UV irradiation (80 J/m2) PMID:19851444

Phenotype: UV resistance: decreased
The level of resistance to ultraviolet radiation.
Child terms with annotated genes: UV resistance: decreased (trioxsalen) (9); UV resistance: decreased (methoxsalen) (1); UV resistance: decreased (radicicol) (1)
